Organism: Homo sapiens
Source: Enrichr library ARCHS4 TFs Coexp
Set type: genes whose expression correlates most with the named gene across public RNA-seq samples
Resource: http://amp.pharm.mssm.edu/archs4

Genes (299):
A1CF, AADAC, AADACP1, ABCC3, ABCG2, ABCG8, ABHD17AP1, ACAA2, ACADL, ACE2, ACOT11, ACOX1, ACSL5, ADGRG7, ADH1C, ADRA1A, AGMAT, AKR1C3, AKR7A3, ALDOB, AMY2A, AMY2B, ANGPTL3, ANKS4B, ANXA4,
AOC1, AOX1, APOA4, APOBEC1, AQP12A, AQP12B, ARL14, ATP10B, ATP8B1, B3GALT5, B3GNT7, BCL2L14, BCL2L15, BNIP5, BTNL3, BTNL8, C17orf78, C1orf115, C6, CA5A, CBX3P9, CCDC68, CCL16, CCL25, CCL28,
CCNB3P1, CDH17, CDHR2, CDHR5, CDX2, CEL, CELA2A, CELA2B, CELA3A, CELA3B, CELP, CES2, CFHR1, CFHR2, CFHR5, CFTR, CGN, CHMP4C, CHP2, CIDEB, CLCA1, CLDN2, CLPS, CLPSL1, CLRN3,
CNKSR3, CPA1, CPA2, CPB1, CPO, CREB3L3, CTRB1, CTRB2, CTRL, CUZD1, CYB5A, CYP2C18, CYP3A5, CYP4F2, DEFA6, DMBT1, DNAJC22, DNASE1L3, DPEP1, ELF3, ENPEP, ENTPD5, EPB41L4B, EPCAM, EPHX2,
EPS8L3, ERP27, F13B, FABP1, FABP2, FABP6, FAM3B, FCGBP, FMO5, FUT2, G6PC1, GATA6, GATM, GBA3, GBP3, GCNT3, GCNT4, GDA, GEMIN6, GGT6, GIPC2, GJB1, GOLT1A, GP2, GPA33,
GRK4, GSTA1, GUCA2A, GUCY2C, HHLA2, HKDC1, HMGXB4, HNF4A, HNF4G, HPN, HPX, HSD11B1, HSD17B2, HSD3B2, HYKK, IFT20, IL22RA1, INAVA, ISX, ITLN1, ITLN2, KCNJ13, KIN, KLB, KLK1,
KRT20, LGALS4, LIPH, LPGAT1, LRRC19, LRRC66, MAOA, MARVELD2, MARVELD3, MEP1A, MEP1B, MIA2, MISP, MOGAT2, MOGAT3, MRO, MRPS17P1, MS4A10, MTTP, MTUS1, MUC13, MUC17, MUC2, MYO1A, MYO5B,
NAT2, NPFFR1, NR1H4, NR1I2, OCLN, OLFM4, OTC, PBLD, PCK1, PDIA2, PEX26, PGCKA1, PIGR, PLA2G12B, PLA2G1B, PLD1, PLS1, PNLIP, PNLIPRP1, PNLIPRP2, POF1B, PON3, PPP1R14D, PRAP1, PRR15L,
PRSS1, PRSS2, PRSS3, PRSS3P2, PSME2P2, PTF1A, PTGR1, PTPRH, RASGRP3, RBM47, RBP2, RBPJL, REG1A, REG1B, REG1CP, REG3A, REG3G, REG4, RGN, RNF128, RP11-307A17.2, RP11-331F4.4, RP11-400G3.5, RP11-407N17.3, RP11-419C5.2,
RP11-566K19.12, SCIN, SCTR, SELENOP, SERPINA1, SERPINA10, SERPINA3, SERPINA4, SERPINI2, SH3YL1, SI, SLC10A2, SLC13A1, SLC15A1, SLC17A4, SLC1A1, SLC23A1, SLC25A16, SLC27A5, SLC28A1, SLC2A2, SLC35A3, SLC39A5, SLC3A1, SLC46A3,
SLC47A1, SLC4A4, SLC51A, SLC51B, SLC5A1, SLC5A12, SLC6A19, SLC6A20, SLC7A9, SMIM31, SPINK1, SPINK4, SPIRE2, STAP2, STAR, SULT1A2, SULT1B1, SULT2A1, SYCN, TLCD2, TLR3, TM4SF20, TMEM236, TMEM45B, TMIGD1,
TOM1L1, TOR1AIP2, TSPAN8, TTC22, TTPA, UGDH, UGT1A5, UGT2A3, UGT2B15, UGT2B17, UNC5CL, UPB1, USH1C, USHBP1, VIL1, VNN1, XDH, XPNPEP2, YWHAQP5, ZG16, ZNF506, ZNF556, ZNF665, ZNF716

Gene list: NR5A2 human tf ARCHS4 coexpression
